sodium-independent organic anion transport
Caenorhabditis elegans, Gene Ontology annotations

The directed, sodium-independent, movement of organic anions into, out of or within a cell, or between cells, by means of some agent such as a transporter or pore.

Identifier: GO:0043252
Parent terms: is a transmembrane transport
Aspect: biological process
Evidence codes: IBA biological aspect of ancestor

Genes annotated directly: involved in, IBA (8):
F21G4.1, F47E1.2, F47E1.4, F53B1.8, K02G10.5, mfsd-10, Y32F6B.1, Y70G10A.3
